Organism: Homo sapiens
Source: Enrichr library Tabula Sapiens
Set type: marker genes of a cell type
Resource: https://tabula-sapiens-portal.ds.czbiohub.org/

Genes (100):
- ACTC1 (actin alpha cardiac muscle 1)
- ATP5F1E (ATP synthase F1 subunit epsilon)
- B2M (beta-2-microglobulin)
- CST3 (cystatin C)
- EEF1A1 (eukaryotic translation elongation factor 1 alpha 1)
- FAU (FAU ubiquitin like and ribosomal protein S30 fusion)
- FOS (Fos proto-oncogene, AP-1 transcription factor subunit)
- FTH1 (ferritin heavy chain 1)
- FTL (ferritin light chain)
- GAPDH (glyceraldehyde-3-phosphate dehydrogenase)
- GNLY (granulysin)
- HSP90AA1 (heat shock protein 90 alpha family class A member 1)
- MT-ATP6 (mitochondrially encoded ATP synthase 6)
- MT-CO1 (mitochondrially encoded cytochrome c oxidase I)
- MT-CO2 (mitochondrially encoded cytochrome c oxidase II)
- MT-CO3 (mitochondrially encoded cytochrome c oxidase III)
- MT-CYB (mitochondrially encoded cytochrome b)
- MT-ND1 (mitochondrially encoded NADH dehydrogenase 1)
- MT-ND2 (mitochondrially encoded NADH dehydrogenase 2)
- MT-ND3 (mitochondrially encoded NADH dehydrogenase 3)
- MT-ND4 (mitochondrially encoded NADH dehydrogenase 4)
- MT-ND4L (mitochondrially encoded NADH 4L dehydrogenase)
- MT-ND5 (mitochondrially encoded NADH dehydrogenase 5)
- MYL4 (myosin light chain 4)
- MYL6 (myosin light chain 6)
- MYL7 (myosin light chain 7)
- PTMA (prothymosin alpha)
- RACK1 (receptor for activated C kinase 1)
- RNASE1 (ribonuclease A family member 1, pancreatic)
- RPL10A (ribosomal protein L10a)
- RPL11 (ribosomal protein L11)
- RPL12 (ribosomal protein L12)
- RPL14 (ribosomal protein L14)
- RPL15 (ribosomal protein L15)
- RPL18 (ribosomal protein L18)
- RPL18A (ribosomal protein L18a)
- RPL19 (ribosomal protein L19)
- RPL21 (ribosomal protein L21)
- RPL26 (ribosomal protein L26)
- RPL27 (ribosomal protein L27)
- RPL27A (ribosomal protein L27a)
- RPL28 (ribosomal protein L28)
- RPL29 (ribosomal protein L29)
- RPL3 (ribosomal protein L3)
- RPL30 (ribosomal protein L30)
- RPL32 (ribosomal protein L32)
- RPL34 (ribosomal protein L34)
- RPL35 (ribosomal protein L35)
- RPL35A (ribosomal protein L35a)
- RPL36 (ribosomal protein L36)
- RPL37 (ribosomal protein L37)
- RPL37A (ribosomal protein L37a)
- RPL38 (ribosomal protein L38)
- RPL39 (ribosomal protein L39)
- RPL41 (ribosomal protein L41)
- RPL5 (ribosomal protein L5)
- RPL6 (ribosomal protein L6)
- RPL7A (ribosomal protein L7a)
- RPL8 (ribosomal protein L8)
- RPL9 (ribosomal protein L9)
- RPLP1 (ribosomal protein lateral stalk subunit P1)
- RPLP2 (ribosomal protein lateral stalk subunit P2)
- RPS11 (ribosomal protein S11)
- RPS13 (ribosomal protein S13)
- RPS14 (ribosomal protein S14)
- RPS15 (ribosomal protein S15)
- RPS15A (ribosomal protein S15a)
- RPS16 (ribosomal protein S16)
- RPS18 (ribosomal protein S18)
- RPS19 (ribosomal protein S19)
- RPS2 (ribosomal protein S2)
- RPS21 (ribosomal protein S21)
- RPS23 (ribosomal protein S23)
- RPS24 (ribosomal protein S24)
- RPS25 (ribosomal protein S25)
- RPS26 (ribosomal protein S26)
- RPS27 (ribosomal protein S27)
- RPS27A (ribosomal protein S27a)
- RPS28 (ribosomal protein S28)
- RPS29 (ribosomal protein S29)
- RPS3 (ribosomal protein S3)
- RPS3A (ribosomal protein S3A)
- RPS4X (ribosomal protein S4 X-linked)
- RPS5 (ribosomal protein S5)
- RPS6 (ribosomal protein S6)
- RPS7 (ribosomal protein S7)
- RPS8 (ribosomal protein S8)
- RPS9 (ribosomal protein S9)
- S100A4 (S100 calcium binding protein A4)
- S100A6 (S100 calcium binding protein A6)
- SERF2 (small EDRK-rich factor 2)
- TMSB10 (thymosin beta 10)
- TMSB4X (thymosin beta 4 X-linked)
- TNNI1 (troponin I1, slow skeletal type)
- TNNT2 (troponin T2, cardiac type)
- TPM1 (tropomyosin 1)
- TPT1 (tumor protein, translationally-controlled 1)
- TXNIP (thioredoxin interacting protein)
- UBA52 (ubiquitin A-52 residue ribosomal protein fusion product 1)
- VIM (vimentin)

Gene set: Heart-macrophage
